Organism: Homo sapiens
Source: Enrichr library TISSUES Curated 2025 (part 1 of 4)
Set type: genes or proteins expressed in a tissue or cell type
Resource: https://tissues.jensenlab.org/Search

Genes (9429):
A1BG, A1CF, A2M, AAAS, AACS, AADAC, AADAT, AAK1, AAMDC, AAMP, AANAT, AARS1, AARS2, AASDH, AASDHPPT, AASS, AATF, ABAT, ABCA1, ABCA10, ABCA12, ABCA13, ABCA2, ABCA5, ABCA6,
ABCA7, ABCA8, ABCA9, ABCB10, ABCB11, ABCB4, ABCB5, ABCB6, ABCC1, ABCC10, ABCC11, ABCC12, ABCC2, ABCC3, ABCC5, ABCC6, ABCC8, ABCD1, ABCD2, ABCD3, ABCF1, ABCG2, ABCG5, ABCG8, ABHD1,
ABHD10, ABHD11, ABHD12, ABHD14B, ABHD15, ABHD16A, ABHD17A, ABHD2, ABHD4, ABI1, ABI3, ABI3BP, ABL1, ABL2, ABLIM1, ABLIM2, ABLIM3, ABRAXAS1, ABT1, ACAA1, ACAA2, ACACA, ACACB, ACAD10, ACAD11,
ACAD9, ACADL, ACADM, ACADS, ACADSB, ACADVL, ACAP2, ACBD3, ACBD4, ACBD5, ACD, ACE, ACE2, ACIN1, ACKR2, ACKR3, ACLY, ACO1, ACO2, ACOD1, ACOT11, ACOT12, ACOT13, ACOT4, ACOT9,
ACOX1, ACOX2, ACOX3, ACP3, ACP4, ACP6, ACR, ACRV1, ACSBG1, ACSBG2, ACSF2, ACSL1, ACSL3, ACSL4, ACSL5, ACSL6, ACSM1, ACSM2A, ACSM2B, ACSM3, ACSM5, ACSM6, ACSS1, ACSS2, ACSS3,
ACTG1, ACTG2, ACTL6A, ACTL7A, ACTL7B, ACTL8, ACTL9, ACTN1, ACTN4, ACTR10, ACTR1A, ACTR1B, ACTR2, ACTR3, ACTR5, ACTR6, ACTR8, ACTRT1, ACTRT2, ACVR1B, ACVR2A, ACY1, ACY3, ACYP1, ACYP2,
ADA, ADA2, ADAD1, ADAD2, ADAM10, ADAM11, ADAM17, ADAM18, ADAM19, ADAM2, ADAM20, ADAM21, ADAM28, ADAM29, ADAM30, ADAM32, ADAM33, ADAM7, ADAMTS13, ADAMTS17, ADAMTS20, ADAMTS5, ADAMTS7, ADAMTSL1, ADAMTSL4,
ADAMTSL5, ADAR, ADARB1, ADAT2, ADCK5, ADCY10, ADCY5, ADCY6, ADCY9, ADCYAP1, ADCYAP1R1, ADD1, ADD2, ADD3, ADGB, ADGRA2, ADGRA3, ADGRE1, ADGRE5, ADGRF4, ADGRG1, ADGRG5, ADGRL2, ADGRL4, ADH1A,
ADH1B, ADH1C, ADH5, ADH6, ADH7, ADHFE1, ADI1, ADIPOR2, ADIRF, ADM, ADNP, ADNP2, ADO, ADORA2A, ADORA3, ADPGK, ADPRH, ADPRHL1, ADPRM, ADPRS, ADRA1A, ADRA1D, ADRA2A, ADRB2, ADRM1,
ADSL, ADSS1, ADSS2, AEBP1, AFAP1, AFAP1L2, AFDN, AFF2, AFF3, AFF4, AFG2A, AFG2B, AFG3L2, AFM, AFTPH, AGA, AGAP1, AGAP2, AGAP3, AGBL1, AGBL2, AGBL3, AGBL5, AGFG1, AGK,
AGL, AGMAT, AGMO, AGPAT3, AGPS, AGR2, AGRN, AGRP, AGTPBP1, AGTR1, AGTR2, AGXT, AGXT2, AHCTF1, AHCY, AHCYL1, AHDC1, AHI1, AHNAK, AHNAK2, AHR, AHSA1, AHSG, AIDA, AIF1,
AIFM1, AIFM3, AIG1, AIMP1, AIMP2, AIRE, AJUBA, AK1, AK2, AK3, AK4, AK5, AK6, AK7, AK8, AK9, AKAP1, AKAP11, AKAP12, AKAP13, AKAP14, AKAP17A, AKAP3, AKAP4, AKAP5,
AKAP7, AKAP8, AKAP9, AKIP1, AKIRIN1, AKR1A1, AKR1B10, AKR1B15, AKR1C1, AKR1C2, AKR1C3, AKR1C4, AKR1C8, AKR1D1, AKR1E2, AKR7A2, AKR7A3, AKT1, AKT1S1, AKT2, AKT3, AKTIP, ALAD, ALAS1, ALAS2,
ALCAM, ALDH16A1, ALDH18A1, ALDH1A1, ALDH1A2, ALDH1A3, ALDH1B1, ALDH1L1, ALDH2, ALDH3A1, ALDH3A2, ALDH3B1, ALDH4A1, ALDH5A1, ALDH6A1, ALDH7A1, ALDH8A1, ALDH9A1, ALDOB, ALDOC, ALG13, ALG14, ALG5, ALKBH1, ALKBH2,
ALKBH3, ALKBH5, ALKBH6, ALKBH7, ALMS1, ALPK3, ALPL, ALS2, ALS2CL, ALYREF, AMACR, AMBP, AMBRA1, AMDHD1, AMER1, AMFR, AMHR2, AMMECR1L, AMN1, AMOTL1, AMOTL2, AMPD2, AMPD3, AMPH, AMY2A,
AMY2B, AMZ2, ANAPC1, ANAPC11, ANAPC2, ANAPC4, ANAPC7, ANG, ANGEL1, ANGPT1, ANGPT4, ANGPTL1, ANGPTL2, ANGPTL3, ANGPTL4, ANGPTL6, ANHX, ANK1, ANK2, ANK3, ANKAR, ANKEF1, ANKFY1, ANKH, ANKHD1,
ANKIB1, ANKLE2, ANKMY1, ANKMY2, ANKRD11, ANKRD12, ANKRD13A, ANKRD13B, ANKRD16, ANKRD17, ANKRD20A1, ANKRD23, ANKRD26, ANKRD27, ANKRD28, ANKRD31, ANKRD34A, ANKRD36B, ANKRD36C, ANKRD37, ANKRD44, ANKRD45, ANKRD46, ANKRD49, ANKRD53,
ANKRD54, ANKRD6, ANKRD7, ANKS1A, ANKS1B, ANKS4B, ANLN, ANO1, ANO10, ANO4, ANO6, ANO9, ANP32A, ANP32B, ANP32E, ANPEP, ANTXR1, ANTXR2, ANXA1, ANXA11, ANXA13, ANXA2, ANXA4, ANXA5, ANXA6,
ANXA7, ANXA8L1, ANXA9, AOAH, AOC3, AOPEP, AOX1, AP1AR, AP1B1, AP1G1, AP1G2, AP1M1, AP1M2, AP1S1, AP1S2, AP2A1, AP2A2, AP2B1, AP2M1, AP2S1, AP3B1, AP3D1, AP3M1, AP3M2, AP3S1,
AP4E1, AP5S1, APBA1, APBA2, APBA3, APBB1IP, APBB2, APCDD1, APCDD1L, APCS, APEH, APEX1, APH1A, API5, APIP, APLF, APLN, APLP1, APLP2, APMAP, APOA1, APOA2, APOA5, APOB, APOBEC2,
APOBEC3F, APOBEC4, APOBR, APOC1, APOC2, APOC3, APOC4, APOD, APOE, APOF, APOH, APOL1, APOL2, APOL3, APOL4, APOL6, APOLD1, APOM, APOOL, APP, APPBP2, APPL1, APRT, APTX, AQP12A,
AQP5, AQP8, AQP9, AQR, ARAF, ARAP1, ARCN1, AREG, AREL1, ARF1, ARF4, ARF6, ARFGAP1, ARFGAP2, ARFGAP3, ARFGEF1, ARFGEF2, ARFIP1, ARFIP2, ARG2, ARGLU1, ARHGAP1, ARHGAP11A, ARHGAP11B, ARHGAP12,
ARHGAP15, ARHGAP17, ARHGAP18, ARHGAP19, ARHGAP20, ARHGAP21, ARHGAP22, ARHGAP23, ARHGAP26, ARHGAP27, ARHGAP29, ARHGAP30, ARHGAP31, ARHGAP32, ARHGAP33, ARHGAP35, ARHGAP36, ARHGAP4, ARHGAP42, ARHGAP44, ARHGAP45, ARHGAP5, ARHGAP8, ARHGAP9, ARHGDIA,
ARHGDIB, ARHGEF1, ARHGEF10, ARHGEF10L, ARHGEF11, ARHGEF12, ARHGEF17, ARHGEF19, ARHGEF2, ARHGEF26, ARHGEF28, ARHGEF3, ARHGEF39, ARHGEF40, ARHGEF5, ARHGEF6, ARHGEF7, ARID1A, ARID1B, ARID2, ARID3B, ARID4A, ARID4B, ARID5B, ARIH2,
ARL13A, ARL15, ARL2BP, ARL3, ARL4A, ARL4C, ARL4D, ARL5A, ARL6, ARL6IP4, ARL6IP5, ARL8A, ARL8B, ARMC1, ARMC10, ARMC12, ARMC2, ARMC3, ARMC6, ARMC8, ARMC9, ARMCX1, ARMCX3, ARMCX4, ARMH4,
ARPC1A, ARPC2, ARPC3, ARPC4-TTLL3, ARPC5, ARPC5L, ARPP21, ARRB1, ARRB2, ARRDC1, ARRDC4, ARSA, ARSD, ARSK, ARSL, ART3, ART5, ARTN, ARV1, ARVCF, AS3MT, ASAH1, ASAP1, ASAP3, ASB11,
ASB15, ASB17, ASB4, ASB5, ASB7, ASB9, ASCC1, ASCC2, ASCC3, ASF1A, ASF1B, ASGR1, ASGR2, ASIC1, ASIC3, ASIC4, ASL, ASMT, ASMTL, ASNS, ASPDH, ASPG, ASPH, ASPHD1, ASPN,
ASPSCR1, ASRGL1, ASS1, ASTE1, ASXL1, ASXL2, ASXL3, ASZ1, ATAD1, ATAD2, ATAD2B, ATAD3B, ATAT1, ATE1, ATF6, ATF7, ATF7IP, ATF7IP2, ATG10, ATG12, ATG13, ATG16L1, ATG16L2, ATG2A, ATG2B,
ATG4A, ATG4B, ATG4C, ATG4D, ATG7, ATG9A, ATG9B, ATIC, ATL1, ATL2, ATL3, ATM, ATMIN, ATN1, ATOSA, ATOX1, ATP10A, ATP11B, ATP11C, ATP12A, ATP13A1, ATP13A3, ATP1A2, ATP1A4, ATP1B1,
ATP1B2, ATP23, ATP2A1, ATP2A2, ATP2A3, ATP2B1, ATP2B4, ATP2C1, ATP2C2, ATP4B, ATP5F1A, ATP5F1B, ATP5F1C, ATP5F1D, ATP5F1E, ATP5IF1, ATP5MC1, ATP5MC2, ATP5MC3, ATP5ME, ATP5MF, ATP5MG, ATP5MGL, ATP5MK, ATP5PB,
ATP5PD, ATP5PF, ATP5PO, ATP6AP1, ATP6AP2, ATP6V0A1, ATP6V1A, ATP6V1C1, ATP6V1D, ATP6V1E1, ATP6V1E2, ATP6V1H, ATP7A, ATP7B, ATP8A2, ATP8B1, ATP8B2, ATP8B3, ATP9B, ATPAF1, ATPAF2, ATPSCKMT, ATRIP, ATRN, ATRX,
ATXN10, ATXN1L, ATXN2, ATXN2L, ATXN3, ATXN7, ATXN7L3, AUH, AUP1, AURKA, AURKAIP1, AURKB, AURKC, AUTS2, AVEN, AVPI1, AVPR1A, AVPR1B, AXDND1, AXIN1, AZGP1, AZIN2, AZU1, B2M, B3GALNT2,
B3GAT3, B3GLCT, B3GNT2, B3GNT6, B3GNT7, B4GALNT2, B4GALNT3, B4GALT1, B4GALT3, B4GALT7, BAAT, BABAM1, BACE1, BACE2, BAD, BAG1, BAG2, BAG3, BAG4, BAG6, BAHCC1, BAHD1, BAIAP2, BAIAP2L1, BAIAP3,
BANF2, BANK1, BANP, BARHL1, BASP1, BAZ1A, BAZ1B, BAZ2A, BAZ2B, BBC3, BBIP1, BBOF1, BBOX1, BBS4, BBS5, BBX, BCAM, BCAP29, BCAP31, BCAR1, BCAR3, BCAS3, BCAS4, BCCIP, BCHE,
BCKDHA, BCKDHB, BCKDK, BCL11B, BCL2, BCL2A1, BCL2L10, BCL2L12, BCL2L13, BCL2L14, BCL2L2, BCL2L2-PABPN1, BCL6, BCL7A, BCL7B, BCL7C, BCL9, BCL9L, BCLAF1, BCO2, BCOR, BCORL1, BCR, BDH1, BDH2,
BDP1, BECN1, BEND2, BEND4, BET1, BEX2, BEX3, BFSP1, BGN, BHMT, BHMT2, BICD2, BICDL1, BICRA, BID, BIN1, BIN2, BIRC2, BIRC3, BIRC5, BIRC6, BLOC1S2, BLOC1S3, BLOC1S6, BLTP1,
BLTP2, BLTP3A, BLTP3B, BLVRA, BLVRB, BLZF1, BMP2K, BMP3, BMP5, BMP8B, BMPR1A, BMPR1B, BMPR2, BMS1, BMX, BNIP1, BNIP2, BNIP3, BNIP3L, BOD1, BOD1L1, BOD1L2, BOLA3, BOLL, BOP1,
BORCS5, BORCS6, BORCS7, BPGM, BPIFA2, BPIFA3, BPIFB1, BPIFB2, BPNT1, BPNT2, BRAF, BRAT1, BRCA1, BRD1, BRD10, BRD2, BRD3, BRD4, BRD7, BRD8, BRD9, BRDT, BRF1, BRMS1L, BRS3,
BRSK1, BRWD1, BSCL2, BSDC1, BSG, BSPRY, BST2, BTAF1, BTBD1, BTBD2, BTBD6, BTBD7, BTBD9, BTC, BTG3, BTG4, BTN1A1, BTN3A2, BTN3A3, BTRC, BUB1, BUB3, BUD13, BUD31, BYSL,
BZW1, C1D, C1GALT1C1, C1QA, C1QB, C1QBP, C1QTNF6, C1QTNF7, C1QTNF9B, C1R, C1RL, C1S, C2CD2, C2CD2L, C2CD3, C2CD5, C3, C4A, C4B, C4BPA, C4BPB, C8A, C8B, C8G, CA1,
CA13, CA14, CA2, CA3, CA5A, CA5B, CAAP1, CAB39, CABIN1, CABLES1, CABS1, CABYR, CACFD1, CACHD1, CACNA1D, CACNA1H, CACNA2D1, CACNA2D2, CACTIN, CACUL1, CACYBP, CADM1, CADPS, CADPS2, CALCOCO1,
CALCOCO2, CALD1, CALHM6, CALM1, CALM2, CALM3, CALML4, CALML5, CALR, CALR3, CALU, CAMK1, CAMK1D, CAMK2B, CAMK2D, CAMK2G, CAMK2N2, CAMK4, CAMKK1, CAMKK2, CAMLG, CAMSAP1, CAMSAP3, CAND1, CAND2,
CANT1, CANX, CAP1, CAPN1, CAPN11, CAPN2, CAPN5, CAPNS1, CAPRIN1, CAPSL, CAPZA1, CAPZA2, CAPZA3, CAPZB, CARD10, CARD16, CARD19, CARHSP1, CARMIL1, CARMIL2, CARNMT1, CARS1, CARS2, CASC3, CASK,
CASKIN2, CASP1, CASP10, CASP4, CASP8, CASR, CASZ1, CATSPER1, CATSPER2, CATSPERD, CATSPERE, CATSPERG, CATSPERH, CATSPERT, CAV1, CAV2, CAVIN1, CAVIN2, CAVIN3, CBFA2T2, CBFA2T3, CBLL1, CBLL2, CBR1, CBR4,
CBX1, CBX3, CBX4, CBX5, CBX8, CBY2, CC2D1A, CC2D1B, CC2D2A, CC2D2B, CCAR1, CCAR2, CCBE1, CCDC102A, CCDC102B, CCDC107, CCDC110, CCDC112, CCDC116, CCDC117, CCDC12, CCDC126, CCDC127, CCDC13, CCDC136,
CCDC14, CCDC146, CCDC159, CCDC169-SOHLH2, CCDC170, CCDC178, CCDC18, CCDC180, CCDC181, CCDC182, CCDC186, CCDC187, CCDC191, CCDC198, CCDC22, CCDC25, CCDC33, CCDC34, CCDC38, CCDC39, CCDC40, CCDC42, CCDC47, CCDC51, CCDC57,
CCDC59, CCDC6, CCDC61, CCDC62, CCDC63, CCDC68, CCDC69, CCDC70, CCDC8, CCDC81, CCDC82, CCDC85C, CCDC86, CCDC87, CCDC88A, CCDC88B, CCDC9, CCDC90B, CCDC91, CCDC92, CCDC93, CCDC9B, CCIN, CCL14, CCL15,
CCL16, CCL18, CCL19, CCL2, CCL20, CCL21, CCL22, CCL23, CCL25, CCL27, CCL3L1, CCM2, CCN2, CCN5, CCNA1, CCNB2, CCNB3, CCND1, CCND3, CCNDBP1, CCNF, CCNG1, CCNH, CCNI, CCNI2,
CCNK, CCNL1, CCNL2, CCNO, CCNP, CCNT2, CCNY, CCNYL1, CCP110, CCPG1, CCR2, CCR6, CCR8, CCRL2, CCS, CCSER2, CCT2, CCT3, CCT4, CCT5, CCT6A, CCT6B, CCT7, CCT8, CCZ1B,
CD109, CD151, CD163, CD163L1, CD164, CD180, CD1D, CD1E, CD2, CD200R1, CD24, CD247, CD248, CD27, CD274, CD276, CD2AP, CD2BP2, CD300LG, CD302, CD320, CD36, CD38, CD3E, CD4,
CD40, CD44, CD46, CD47, CD48, CD5, CD55, CD59, CD5L, CD63, CD68, CD69, CD7, CD72, CD74, CD82, CD9, CD96, CD99, CD99L2, CDA, CDADC1, CDAN1, CDC14C, CDC20,
CDC20B, CDC23, CDC25B, CDC25C, CDC37, CDC37L1, CDC40, CDC42BPA, CDC42BPB, CDC42EP1, CDC42EP2, CDC42EP3, CDC42EP4, CDC42EP5, CDC50A, CDC5L, CDC7, CDCA2, CDCA3, CDCA5, CDCA7, CDH12, CDH13, CDH15, CDH2,
CDH24, CDH6, CDHR1, CDHR2, CDHR5, CDIP1, CDIPT, CDK10, CDK11B, CDK12, CDK13, CDK14, CDK15, CDK16, CDK17, CDK18, CDK19, CDK2AP1, CDK2AP2, CDK5, CDK5R1, CDK5RAP2, CDK5RAP3, CDK7, CDK8,
CDK9, CDKAL1, CDKL3, CDKN2AIP, CDKN2C, CDKN2D, CDNF, CDO1, CDR2, CDS2, CDV3, CDY1, CDY1B, CDY2A, CDY2B, CDYL, CEACAM1, CEACAM19, CEACAM21, CEACAM5, CEACAM6, CEACAM7, CEBPA, CEBPZ, CECR2,
CEL, CELA2A, CELA3A, CELA3B, CELF1, CEND1, CENPA, CENPB, CENPC, CENPI, CENPP, CENPU, CENPV, CEP104, CEP112, CEP120, CEP128, CEP131, CEP135, CEP152, CEP164, CEP170, CEP170B, CEP19, CEP192,
CEP290, CEP295NL, CEP350, CEP41, CEP43, CEP44, CEP57, CEP63, CEP70, CEP76, CEP85, CEP85L, CEP95, CEP97, CEPT1, CERCAM, CERS1, CERS2, CERS3, CERS4, CERS6, CERT1, CES1, CES2, CES3,
CETN1, CETN2, CETN3, CETP, CFAP100, CFAP119, CFAP161, CFAP184, CFAP20, CFAP206, CFAP210, CFAP221, CFAP251, CFAP263, CFAP298, CFAP300, CFAP410, CFAP43, CFAP45, CFAP46, CFAP52, CFAP53, CFAP54, CFAP58, CFAP61,
CFAP65, CFAP69, CFAP70, CFAP73, CFAP74, CFAP77, CFAP91, CFAP97, CFB, CFH, CFHR1, CFHR2, CFHR3, CFHR4, CFHR5, CFI, CFL2, CGAS, CGGBP1, CGN, CGNL1, CGREF1, CH25H, CHAC1, CHAD,
CHAF1A, CHAMP1, CHCHD10, CHCHD2, CHCHD3, CHCHD4, CHCHD6, CHD1, CHD1L, CHD3, CHD4, CHD6, CHD8, CHD9, CHDH, CHEK1, CHEK2, CHFR, CHGA, CHGB, CHIC1, CHID1, CHKA, CHMP1A, CHMP1B,
CHMP2A, CHMP2B, CHMP4B, CHMP5, CHMP6, CHMP7, CHORDC1, CHPF, CHPT1, CHRNA1, CHRNA2, CHRNA3, CHST13, CHST3, CHST7, CHST9, CHSY3, CHTOP, CHURC1-FNTB, CIAO1, CIAO2B, CIAPIN1, CIART, CIB4, CIBAR1,
CIC, CIDEB, CILP, CIMAP1A, CIMAP3, CIMIP2A, CIP2A, CIPC, CIRBP, CIRSR, CISD1, CITED2, CIZ1, CKAP2, CKAP2L, CKAP4, CKAP5, CKM, CKS1B, CLASP1, CLASP2, CLASRP, CLBA1, CLCC1, CLCF1,
CLCN2, CLCN3, CLCN7, CLDN10, CLDN12, CLDN14, CLDN3, CLDN5, CLDN7, CLDN9, CLDND1, CLDND2, CLEC10A, CLEC12B, CLEC14A, CLEC1B, CLEC20A, CLEC2D, CLEC3A, CLEC3B, CLEC4G, CLEC4M, CLEC7A, CLIC1, CLIC2,
CLIC4, CLINT1, CLIP1, CLIP2, CLIP4, CLK3, CLMN, CLN3, CLN6, CLNS1A, CLOCK, CLPB, CLPP, CLPS, CLPTM1, CLPTM1L, CLPX, CLRN3, CLTA, CLTB, CLTC, CLTCL1, CLU, CLUH, CLYBL,
CMA1, CMAS, CMBL, CMC1, CMC2, CMC4, CMIP, CMPK1, CMPK2, CMTM1, CMTM2, CMTM3, CMTM4, CMTM5, CMTM6, CMTM8, CMTR1, CMTR2, CMYA5, CNBD2, CNBP, CNDP2, CNEP1R1, CNIH1, CNIH2,
CNKSR2, CNKSR3, CNN1, CNN3, CNNM1, CNNM3, CNOT1, CNOT10, CNOT11, CNOT12, CNOT2, CNOT3, CNOT4, CNOT6L, CNOT7, CNOT8, CNPY3, CNST, CNTD1, CNTN3, CNTN4, CNTRL, CNTROB, COA3, COA4,
COA5, COA6, COA7, COA8, COASY, COBL, COBLL1, COG2, COG4, COG5, COG7, COIL, COL12A1, COL13A1, COL14A1, COL17A1, COL18A1, COL1A1, COL1A2, COL23A1, COL3A1, COL4A2, COL5A3, COL6A1, COL6A2,
COL6A3, COL6A5, COL6A6, COL9A1, COLEC11, COLGALT1, COLQ, COMMD1, COMMD2, COMMD3, COMMD3-BMI1, COMMD4, COMMD5, COMMD7, COMP, COMT, COMTD1, COPA, COPB1, COPB2, COPE, COPG1, COPS2, COPS3, COPS4,
COPS5, COPS6, COPS7A, COPS7B, COPS8, COPS9, COPZ1, COQ10A, COQ2, COQ3, COQ5, COQ7, COQ8A, COQ8B, COQ9, CORO1A, CORO1B, CORO1C, COTL1, COX11, COX17, COX20, COX4I1, COX5A, COX5B,
COX6A1, COX6B1, COX6B2, COX7A2, COX7A2L, COX7B, COX7C, COX8A, COXFA4, COXFA4L2, CP, CPA1, CPA2, CPA4, CPA5, CPAMD8, CPAP, CPB1, CPB2, CPEB1, CPEB3, CPEB4, CPLANE1, CPM, CPNE1,
CPNE2, CPNE3, CPNE4, CPO, CPOX, CPPED1, CPQ, CPSF1, CPSF2, CPSF3, CPSF6, CPSF7, CPT1A, CPT2, CPTP, CPVL, CPXM2, CRACD, CRACR2B, CRAMP1, CRAT, CRB3, CRBN, CRCP, CREB1,
CREB3L3, CREB3L4, CREBBP, CREBRF, CREBZF, CREG1, CREM, CRHBP, CRHR1, CRIP2, CRISP2, CRISPLD1, CRISPLD2, CRK, CRKL, CRLF2, CRLF3, CROCC, CRTC1, CRTC2, CRY1, CRY2, CRYAB, CRYBG1, CRYBG3,
CRYGB, CRYGD, CRYGN, CRYGS, CRYL1, CRYM, CRYZ, CRYZL1, CS, CSAG1, CSAG2, CSAG3, CSDE1, CSE1L, CSF1R, CSGALNACT2, CSMD3, CSN1S1, CSNK1A1L, CSNK1D, CSNK1E, CSNK1G2, CSNK1G3, CSNK2A2, CSNK2B,
CSPP1, CSRNP3, CSRP1, CSRP3, CST2, CST4, CST8, CST9L, CSTA, CSTB, CSTF1, CSTF2, CSTF2T, CSTF3, CSTL1, CT83, CTAGE1, CTAGE6, CTAGE8, CTBP1, CTBP2, CTBS, CTCFL, CTDP1, CTDSP2,
CTDSPL, CTDSPL2, CTIF, CTLA4, CTNNA1, CTNNA2, CTNNA3, CTNNB1, CTNNBL1, CTNND1, CTNS, CTPS1, CTPS2, CTR9, CTRB1, CTRB2, CTRC, CTRL, CTSA, CTSB, CTSC, CTSD, CTSF, CTSH, CTSK,
CTSL, CTSS, CTSV, CTSW, CTSZ, CTTN, CUL1, CUL2, CUL3, CUL4A, CUL4B, CUL5, CUL7, CUL9, CUTA, CUX1, CWC15, CWC22, CWC25, CWF19L2, CXADR, CXCL1, CXCL10, CXCL11, CXCL12,
CXCL14, CXCL16, CXCL6, CXCR3, CXCR4, CXCR6, CXXC1, CYB561, CYB561A3, CYB561D1, CYB561D2, CYB5A, CYB5B, CYB5R1, CYB5R2, CYB5R3, CYB5R4, CYBB, CYBC1, CYCS, CYFIP1, CYLC1, CYLC2, CYLD, CYP11A1,
CYP11B2, CYP19A1, CYP1A1, CYP1A2, CYP20A1, CYP21A2, CYP27A1, CYP2A6, CYP2A7, CYP2B6, CYP2C18, CYP2C19, CYP2C8, CYP2C9, CYP2E1, CYP2J2, CYP2R1, CYP2U1, CYP39A1, CYP3A4, CYP3A43, CYP3A5, CYP4A11, CYP4A22, CYP4F11,
CYP4F12, CYP4F2, CYP4F22, CYP4V2, CYP4X1, CYP4Z1, CYP51A1, CYP7A1, CYP7B1, CYP8B1, CYREN, CYS1, CYSLTR1, CYSRT1, CYTH1, CYTH2, CYTH4, CYTIP, CYYR1, CZIB, DAAM1, DAAM2, DAB2, DAG1, DAGLB,
DALRD3, DAND5, DAO, DAOA, DAPK1, DAPP1, DARS1, DARS2, DAW1, DAXX, DAZ2, DAZ3, DAZ4, DAZAP1, DAZAP2, DAZL, DBF4, DBI, DBN1, DBNDD1, DBNDD2, DBNL, DBR1, DBT, DCAF1,
DCAF10, DCAF11, DCAF12, DCAF13, DCAF15, DCAF16, DCAF4, DCAF4L1, DCAF4L2, DCAF5, DCAF6, DCAF7, DCAF8L1, DCAKD, DCBLD2, DCD, DCDC1, DCN, DCP1A, DCP1B, DCP2, DCPH1, DCPS, DCST1, DCST2,
DCT, DCTD, DCTN1, DCTN2, DCTN4, DCTN5, DCUN1D3, DCXR, DDA1, DDAH1, DDAH2, DDB1, DDC, DDHD1, DDHD2, DDI1, DDI2, DDIAS, DDIT4L, DDOST, DDR1, DDR2, DDRGK1, DDTL, DDX1,
DDX10, DDX11, DDX17, DDX18, DDX19B, DDX20, DDX24, DDX25, DDX27, DDX28, DDX39B, DDX3X, DDX3Y, DDX4, DDX41, DDX42, DDX43, DDX46, DDX47, DDX51, DDX52, DDX53, DDX54, DDX55, DDX56,
DEAF1, DECR1, DECR2, DEDD, DEF6, DEF8, DEFA1, DEFA1B, DEFA3, DEFB106A, DEFB106B, DEFB107A, DEFB107B, DEFB108B, DEFB118, DEFB119, DEFB121, DEFB123, DEFB124, DEFB125, DEFB126, DEFB127, DEFB128, DEFB129, DEFB132,
DEK, DENND1A, DENND1B, DENND1C, DENND2A, DENND2B, DENND2C, DENND2D, DENND4A, DENND4B, DENND4C, DENND5B, DENND6A, DENND6B, DENR, DEPDC1B, DEPDC5, DEPDC7, DEPTOR, DERA, DERL2, DERL3, DERPC, DES, DEUP1,
DFFA, DFFB, DGAT1, DGAT2, DGCR6L, DGCR8, DGKD, DGKE, DGKG, DGKH, DGKZ, DGLUCY, DHCR24, DHCR7, DHDDS, DHODH, DHRS1, DHRS2, DHRS3, DHRS4, DHRS7, DHRS9, DHRSX, DHTKD1, DHX15,
DHX16, DHX29, DHX30, DHX32, DHX33, DHX34, DHX35, DHX36, DHX40, DHX57, DHX8, DHX9, DIABLO, DIAPH1, DIAPH3, DICER1, DIDO1, DIO2, DIP2A, DIP2B, DIPK1C, DIPK2A, DIPK2B, DIRAS2, DIS3,
DIS3L2, DISP1, DIXDC1, DKC1, DKK2, DKKL1, DLAT, DLC1, DLEC1, DLG1, DLGAP1, DLGAP2, DLGAP3, DLGAP4, DLK1, DLST, DMAC1, DMAC2, DMAP1, DMD, DMGDH, DMPK, DMRT1, DMRT2, DMRT3,
DMRTA1, DMRTA2, DMRTB1, DMRTC1, DMRTC1B, DMRTC2, DMTF1, DMTN, DMWD, DMXL1, DNAAF1, DNAAF11, DNAAF19, DNAAF3, DNAAF5, DNAAF6, DNAH1, DNAH10, DNAH11, DNAH12, DNAH17, DNAH2, DNAH3, DNAH5, DNAH6,
DNAH7, DNAH8, DNAI1, DNAI2, DNAI3, DNAI4, DNAI7, DNAJA1, DNAJA2, DNAJA4, DNAJB1, DNAJB11, DNAJB12, DNAJB13, DNAJB14, DNAJB4, DNAJB6, DNAJB8, DNAJB9, DNAJC1, DNAJC10, DNAJC15, DNAJC16, DNAJC21, DNAJC25,
DNAJC27, DNAJC3, DNAJC30, DNAJC5, DNAJC5B, DNAJC5G, DNAJC6, DNAJC8, DNAJC9, DNAL1, DNAL4, DNASE1, DNASE1L2, DNASE1L3, DNASE2, DNHD1, DNLZ, DNM1L, DNM2, DNMBP, DNMT1, DNMT3A, DNMT3B, DNPEP, DNPH1,
DNTT, DNTTIP1, DNTTIP2, DOC2A, DOCK1, DOCK11, DOCK2, DOCK4, DOCK5, DOCK6, DOCK7, DOCK8, DOCK9, DOK3, DOK4, DOK7, DOLK, DONSON, DPEP1, DPEP2, DPEP3, DPF2, DPH2, DPH5, DPM1,
DPM2, DPP10, DPP3, DPP4, DPP7, DPP8, DPP9, DPPA3, DPPA4, DPT, DPY19L1, DPY19L2, DPY19L3, DPY30, DPYD, DPYS, DPYSL2, DPYSL3, DR1, DRAM1, DRC1, DRC11, DRC2, DRC4, DRC5,
DRC7, DRC8, DRC9, DRD5, DRG2, DSC3, DSCAM, DSE, DSEL, DSG1, DSG2, DSG4, DSN1, DSPP, DST, DSTN, DSTYK, DTD1, DTL, DTNBP1, DTWD1, DTX2, DTX3L, DTYMK, DUOX1,
DUOX2, DUOXA1, DUOXA2, DUS1L, DUS3L, DUSP10, DUSP15, DUSP19, DUSP21, DUSP22, DUSP28, DUSP4, DUSP5, DUSP6, DUSP7, DUT, DVL2, DVL3, DYDC1, DYDC2, DYM, DYNC1H1, DYNC1I2, DYNC1LI1, DYNC1LI2,
DYNC2H1, DYNC2I1, DYNC2LI1, DYNLL1, DYNLL2, DYNLRB1, DYNLRB2, DYNLT1, DYNLT2B, DYRK1A, DYRK1B, DYRK3, DYRK4, DYSF, DZANK1, DZIP1, DZIP1L, DZIP3, E2F1, E2F4, E2F7, E2F8, EAF1, EAPP, EARS2

Set: ENDOCRINE GLAND
